# Adrenocortical adenoma

Organism: Homo sapiens
Source: Human Phenotype Ontology gene annotations

Adrenocortical adenomas are benign tumors of the adrenal cortex.

Genes with this phenotype in their diseases (9):
- SCN4A (sodium voltage-gated channel alpha subunit 4): Hypokalemic periodic paralysis (ORPHA:681, very rare)
- CACNA1S (calcium voltage-gated channel subunit alpha1 S): Hypokalemic periodic paralysis (ORPHA:681, very rare)
- APC (APC regulator of Wnt signaling pathway): Attenuated familial adenomatous polyposis (ORPHA:220460, very rare); familial adenomatous polyposis 1 (OMIM:175100, 13%); Familial adenomatous polyposis (ORPHA:733, occasional)
- KCNE3 (potassium voltage-gated channel subfamily E regulatory subunit 3): Hypokalemic periodic paralysis (ORPHA:681, very rare)
- MEN1 (menin 1): multiple endocrine neoplasia type 1 (OMIM:131100, 58/354)
- CDKN1B (cyclin dependent kinase inhibitor 1B): Multiple endocrine neoplasia type 4 (ORPHA:276152, frequent)
- SDHC (succinate dehydrogenase complex subunit C): Carney triad (ORPHA:139411, frequent)
- SDHA (succinate dehydrogenase complex flavoprotein subunit A): Carney triad (ORPHA:139411, frequent)
- SDHB (succinate dehydrogenase complex iron sulfur subunit B): Carney triad (ORPHA:139411, frequent)

Further genes annotated to more specific terms (3):
CLCN2, CYP11B1, CYP11B2

Identifier: HP:0008256
Synonyms: Adrenocortical adenomas
Parent terms: is a Neoplasm of the adrenal cortex
Child terms with annotated genes: Secretory adrenocortical adenoma (3)
